HOXA11 (homeobox A11)
Homo sapiens, ChEA3 tissue library, osteoblast

Content: genes co-expressed with the factor in samples of this tissue

Co-expressed genes (300):
HOXA10, SVEP1, SOX13, HOXD11, HOXA13, HOXD10, FAM20A, PPARG, AKR1C2, HOXD9, GPX3, ATP8B4, SRPX, POM121L3P, EVA1C, IFITM2, CILP, CSF1, SLC26A6, ZBTB16, CEBPD, PIK3R1, CFD, HAND2, ACSS1,
ACVRL1, KLF15, GRIA1, SCN1A, CACNB2, RGCC, TMT1A, ARID3A, DKK1, ZBTB7A, FBLN1, FMO4, EDNRB, CST3, MME, HSPA2, CDIPT, MAOA, CAT, TSPAN4, C15orf61, ADM, PNMA8B, OBSL1, CLDN7,
SBNO2, PISD, PTX3, HSBP1L1, TMEM204, RIN2, DPT, MGST1, SYPL2, CCDC102A, LPIN3, C1QTNF7, YPEL3, NYNRIN, GJD3, AVIL, FBLN5, BTBD2, GPR153, SLC66A1LP, TPM3P8, LAMA2, PODNL1, HLA-E, TIMP4,
RP13-88F20.1, TLE1, RASL10B, C4B, BCRP1, KIZ, AC234582.2, DENND10P1, CCDC69, STMN2, FTH1P21, IL10RB, GAA, NR2F1, HS3ST4, OAF, ISL2, ACVR1B, ITPKC, AC066615.1, POM121L1P, RPL36A-HNRNPH2, TOB2, FOXO3, MITF,
RNASET2, TMEM240, NR1H3, MAN2B1, CEBPB, SVIL, WEE1, FTH1P3, KB-1683C8.1, STK11, MMP7, TPT1P5, SIX5, ANGPT1, CTD-3107M8.2, CPM, ZNF497, KCNE3, STEAP2, HOXA9, FOXO1, ROR2, GNPTG, ARAP1, MXD4,
GGT5, POM121L9P, RP11-255B23.1, KLHL29, THRAP3P1, RP11-483K5.2, ANGPTL2, CTF1, ADAM33, SNCAIP, PER1, CRTC1, OSBPL5, TNFSF12, ADCY3, PCOLCE, TNFSF13B, FTH1P23, FABP4, LDB1, STAT5A, EEPD1, SLPI, SERPING1, XPC,
ACKR4, SSH2, PTCH1, ELOVL3, TMEM98, TNIP2, TGFBR2, CFAP126, C1RL, TCEA3, PTK2B, HR, ARHGAP6, SESN1, POM121L7P, TNFAIP2, FKBP5, B3GNT9, WASH7P, UCN, SHOX2, SAFB2, IL1R1, PITX1, GDPD5,
KCNQ3, ANTXR2, BCL6, AKR1C3, CLEC14A, TNFRSF1A, ZHX3, SOD3, GRAMD1A, APOD, SLC7A5P2, TBKBP1, ADCY4, PDCD7, RP11-368J22.2, RGL3, HOXD4, THRA, PPL, SLC22A17, S1PR2, URB1, CHST2, IRS2, MYPOP,
MARCHF10, RP11-810P12.1, ORAI3, PRR29, AC069368.3, GSTK1, C1R, CBX7, RASL11A, MAOB, TMEM129, MYLKP1, RPL5P22, RNASEK-C17orf49, YPEL4, SUSD2, IL17RC, IRAK3, NFIA, HOXC11, RSPO1, HEXD, PLEKHH3, EEF1A1P12, HLX,
GLUL, IER5, ALDH3B1, RP11-231C18.3, EEF1A1P4, MAP3K12, SLC16A5, ABCC3, TBX4, SALL1, SH3BP2, PCED1A, TMEM79, MAML3, IMPA2, AOX1, SDF4, CDH20, CROCCP2, AK2P2, PAPLN, C4B_2, H6PD, RAB3D, DAB1,
KMT5AP1, CTSC, SRRM3, ANG, PDK4, HIC1, TWIST2, OBSCN, AFF1, PRDM8, FTH1P10, PLEKHA6, CYP7B1, CYB5A, RPS7P8, IP6K3, IL6R, RP11-253E3.1, NATD1, TNRC18, STOM, BICRA, ROM1, SHOX, STRA6,
C3, SPIDR, TRANK1, CLDN11, USF2, LINC02572, DEF6, COMP, TMEM140, RP11-934B9.3, TMEM259, EEF1A1P10, CHRM2, ADH1A, ARMC12, IFITM3, PGS1, CHKB-CPT1B, PRR5, SERINC2, TRIM8, CYP27A1, TGFBR3, RP11-78F17.3, DGAT2
